Organism: Homo sapiens
Source: Enrichr library COVID-19 Related Gene Sets 2021
Set type: gene sets from coronavirus studies: infection signatures, host interactors and screen hits
Resource: https://maayanlab.cloud/covid19/

Genes (428):
ACVR2B, ADAMTS2, ADAMTS7, AGL, AIF1, AK9, ALDH3B2, ALOX12B, ALPK2, ANAPC11, ANGPTL4, ANKRD26, ANP32A, APOL6, APOM, ARGLU1, ARHGEF38, ARL3, ATOX1, AURKAIP1, BAD, BARD1, BCL7C, BDNF, BEX1,
BEX5, BFSP2, BIRC3, BMX, BUD31, C1QA, C1QC, C1RL, CALML4, CALY, CAPN9, CARD16, CBX1, CCDC122, CCDC146, CCDC148, CCDC154, CCDC167, CCDC171, CCDC174, CCDC181, CCDC34, CCDC39, CCR10, CCR3,
CD164L2, CD1B, CD1E, CD200, CD3D, CD69, CDH23, CDK11A, CDKN1B, CEACAM1, CEACAM4, CEBPE, CENPM, CETN2, CETN3, CFAP144, CFAP210, CHCHD1, CHCHD5, CHRNA10, CHRNA9, CIB1, CLC, CLEC11A, CLEC2B,
CLEC2D, CLHC1, CMC1, CMTM7, CNFN, COA6, COIL, COX14, COX17, COX19, COX20, COX6A1, COX6B1, COX6C, COX7A1, COX7A2, COX7B, COXFA4, CRCT1, CRIP1, CRNN, CSRP2, CST6, CST7, CTDP1,
CTSW, CWC15, CYP2A13, CYYR1, DAPK2, DDX6, DGUOK, DNAH9, DNAL1, DNASE1L3, DNLZ, DPCD, DPM3, DPRX, DRC11, DRC12, DUSP4, DYDC2, DYNLRB1, DYNLRB2, EAF1, ECI1, EDF1, EDN1, EFCAB11,
EMC4, EMC6, ENKUR, ENO2, EPC1, EPX, ERH, EXOC3L4, FAM133B, FAM161A, FAM177A1, FAM204A, FAU, FCRL6, FFAR3, FIS1, FKBP2, FMR1, FNBP4, FXYD3, FZD8, GADD45GIP1, GATA2, GATAD2B, GCC2,
GCHFR, GDF1, GDPD3, GFI1B, GIMAP7, GLOD4, GNLY, GPATCH2, GPX7, GSTP1, GTF2H5, GZMH, HCST, HEBP2, HELLS, HINT1, HINT2, HMGN5, HMMR, HNRNPA0, HOPX, HOXB4, HOXB7, HPGDS, HSBP1L1,
HSPE1, HTR4, HYPK, ICAM4, IFI27, IFI27L2, IFITM1, IFT27, IFT54, IFT74, IL18BP, IMMP1L, INHBA, ITM2A, JOSD2, JPH3, KRAS, KRR1, KRTCAP2, LAIR2, LAMTOR2, LARP7, LIMD2, LPAR6, LRRC43,
LRRCC1, LRRIQ1, LSM5, LSM7, LTB, LTBP1, LY6D, LY86, MAGIX, MAK, MAL, MBLAC1, MED19, MEIG1, MIEN1, MMP9, MNAT1, MNS1, MORC4, MORN1, MORN2, MORN3, MORN5, MRPL20, MRPL21,
MRPL23, MRPL27, MRPL33, MRPL36, MRPL41, MRPL51, MRPL52, MRPL53, MRPS18C, MRPS21, MRPS33, MSRB2, MT1F, MT1G, MYL11, MYL6, MYRF, NAA16, NAA38, NDUFA13, NDUFA2, NDUFA3, NDUFA6, NDUFA7, NDUFB1,
NDUFB10, NDUFB11, NDUFB4, NDUFB7, NDUFC1, NDUFS5, NDUFS6, NMB, NOL7, NOXO1, NPHP1, NTRK1, NUDT1, OCIAD2, OFD1, OXT, PAFAH1B3, PALMD, PDCD5, PDGFB, PET100, PFDN2, PFDN4, PFDN5, PFN4,
PHPT1, PIM2, PIN4, PLCXD1, PLEKHF1, PMFBP1, PNISR, PNKD, POLR2F, POLR2I, POLR2L, PON1, PON3, PPP1R35, PROC, PRRG4, PRSS21, PRSS57, PSENEN, PSIP1, PSMB4, PSMB8, PSMB9, PSME1, PSME2,
PTTG1, RAMP1, RBBP6, RGS1, RGS13, RGS16, RGS9, RIIAD1, RNASEH2A, ROMO1, RPA3, RPAP3, RPL12, RPL27, RPL29, RPL34, RPL35, RPL37A, RPL39L, RPL41, RPLP1, RPP25L, RPS11, RPS15, RPS7,
RSBN1L, RSF1, RTF1, RYBP, S100A13, S100A6, S100A7A, S100A8, S100A9, SCAND1, SCG3, SCGB1D4, SCGB2A1, SEC62, SERF1A, SERF2, SERTAD1, SESN3, SETD1B, SKA1, SLC16A8, SLC7A2, SLFN11, SLIRP, SMC4,
SMIM5, SNRPD2, SNRPF, SNRPG, SNX20, SP110, SPA17, SPAG16, SPINK7, SPSB2, SREK1, SREK1IP1, SRP19, SS18L2, SSB, SSBP1, SSNA1, SSR4, STAP2, STMN1, SUB1, SUSD3, SWI5, SYCE3, SYNJ2BP-COX16,
TAF10, TCEAL2, TESC, TEX9, TFF1, TMEM107, TMEM160, TMEM256, TMEM258, TMEM40, TNFRSF18, TNFRSF9, TNFSF10, TNIK, TOMM7, TOX2, TRAPPC5, TRAT1, TREH, TSPAN1, TTC32, TTC36, U2AF1, UACA, UBL5,
UPF2, UPF3B, UQCC5, UQCR10, UQCR11, UQCRH, UQCRQ, USH1C, USP16, USP7, VMO1, WBP4, WFDC3, WFIKKN1, XPA, XRCC4, YTHDC1, ZBED11, ZBTB18, ZCCHC14, ZGLP1, ZIK1, ZNF292, ZNF683, ZNF688,
ZNHIT1, ZRANB2, ZSWIM7

Set: Top 500 downregulated genes for SARS-CoV-2 infection in Rhesus macaques at Group 3 dose in Bronchoalveolar Lavage at 1 DPI from GSE156701
Study: GSE156701
